# positive regulation of adaptive immune memory response

Organism: Rattus norvegicus
Source: Gene Ontology annotations
Aspect: biological process
Evidence codes: ISO sequence orthology

Any process that activates or increases the frequency, rate or extent of adaptive immune memory response.

Genes annotated directly (1):
- Cd81 (Cd81 molecule): involved in, ISO

Identifier: GO:1905676
Synonyms: up regulation of adaptive immune memory response; up-regulation of adaptive immune memory response; upregulation of adaptive immune memory response
Parent terms: is a positive regulation of adaptive immune response; is a regulation of adaptive immune memory response
Regulates: positively regulates adaptive immune memory response
